# negative regulation of pancreatic juice secretion

Organism: Homo sapiens
Source: miEAA, miRPathDB GO Biological process mature

microRNAs (3):
hsa-miR-6797-3p, hsa-miR-21-5p, hsa-miR-6076
